GO term: negative regulation of endoplasmic reticulum calcium ion concentration
Species: Canis lupus familiaris
Database: Gene Ontology annotations
Description: Any process that decreases the concentration of calcium ions in the endoplasmic reticulum.
Identifier: GO:0032471
Synonyms: endoplasmic reticulum calcium ion concentration reduction; ER calcium ion concentration reduction; reduction of calcium ion concentration in endoplasmic reticulum; reduction of calcium ion concentration in ER; reduction of endoplasmic reticulum calcium ion concentration; reduction of ER calcium ion concentration
Parent terms: is a endoplasmic reticulum calcium ion homeostasis
Aspect: biological process
Evidence codes: IBA biological aspect of ancestor; IEA electronic annotation

Genes annotated directly (2):
- TGM2 (transglutaminase 2): involved in, IEA
- THADA (THADA armadillo repeat containing): involved in, IBA; IEA
